Organism: Rattus norvegicus
Source: Rat Genome Database disease ontology annotations
Evidence codes: ISO sequence orthology

Genes annotated directly (1):
- Ripk4 (receptor-interacting serine-threonine kinase 4): ISO from OMIM; ISO from ClinVar PMID:25741868

Disease: Curly Hair-Ankyloblepharon-Nail Dysplasia Syndrome
Identifier: DOID:9008620
Synonyms: CHANDS; CHAND syndrome
Parent terms: is a syndrome; is a hair disease; is a eyelid disease; is a Malformed Nails
